InterPro Predicted Protein Domain Annotations
Organism: Homo sapiens
Source: Harmonizome
Protein domains predicted for gene products based on sequence similarity to known domain signatures

HOGA1, NPL (DapA-like)
PRPF31 (U4/U6 small nuclear ribonucleoprotein Prp31)
NAA35 (NatC N(alpha)-terminal acetyltransferase, Mak10 subunit)
BORA (Aurora borealis protein)
MACIR (UNC119-binding protein)
ATP5F1C (ATPase, F1 complex, gamma subunit)
ADPGK (ADP-specific phosphofructokinase/glucokinase)
NADSYN1 (Glutamine-dependent NAD(+) synthetase)
MYRF (Intramolecular chaperone auto-processing domain)
TUBD1 (Delta tubulin)
SMUG1, TDG, UNG (Uracil-DNA glycosylase-like)
ALDH1L1, ALDH1L2, GART, MTFMT (Formyl transferase, N-terminal)
CENPC (Kinetochore assembly subunit CENP-C, N-terminal domain)
KATNB1, KATNBL1 (Katanin p80 subunit, C-terminal)
GNPAT, GPAM, GPAT2 (Glycerol-3-phosphate O-acyltransferase/Dihydroxyacetone phosphate acyltransferase)
HSF1, HSF2 (Vertebrate heat shock transcription factor, C-terminal domain)
PLAGL1 (Zinc finger protein PLAGL1)
RFX1, RFX2, RFX3 (RFX1 transcription activation region)
EIF2B1, EIF2B2, EIF2B4, MRI1 (Initiation factor 2B-related)
NIF3L1 (GTP cyclohydrolase 1 type 2/Nif3)
RPAIN (RPA-interacting protein, N-terminal domain)
CCDC50 (Coiled-coil domain-containing protein 50, N-terminal)
TOP1, TOP1MT (DNA topoisomerase I, catalytic core, alpha/beta subdomain)
ARHGEF35, ARHGEF5 (Rho guanine nucleotide exchange factor 5/35, N-terminal)
FARSA (Phenylalanyl-tRNA synthetase, class IIc, alpha subunit)
POP5, RPP14 (Ribonuclease P/MRP protein subunit)
MYC, MYCL, MYCN (Transcription regulator Myc, N-terminal)
ACACA, ACACB, MCCC2, PCCB (Acetyl-coenzyme A carboxyltransferase, C-terminal)
TMEM168 (Transmembrane protein 168)
INSIG1, INSIG2 (Insulin-induced protein family)
